Organism: Gallus gallus
Source: Gene Ontology annotations
Aspect: biological process
Evidence codes: IBA biological aspect of ancestor; IEA electronic annotation

Genes annotated directly (2):
- PCARE (photoreceptor cilium actin regulator): involved in, IBA
- SPATA7 (spermatogenesis associated 7): involved in, IEA

GO term: protein localization to photoreceptor outer segment
A process in which a protein is transported to, or maintained in, a location within a photoreceptor outer segment.
Identifier: GO:1903546
Synonyms: protein localisation in photoreceptor outer segment; protein localisation to photoreceptor outer segment; protein localization in photoreceptor outer segment
Parent terms: is a protein localization to non-motile cilium
